mel-11
Caenorhabditis elegans, WormEnrichr library Gene Interaction Hubs BioGRID 2018

Set type: interaction partners of the named gene

Genes (9):
- bar-1 (Beta-catenin/armadillo-related protein 1)
- clk-2 (Telomere length regulation protein clk-2)
- daf-2 (Insulin-like receptor subunit beta;Protein kinase domain-containing protein;receptor protein-tyrosine kinase)
- egl-15 (Myoblast growth factor receptor egl-15;receptor protein-tyrosine kinase)
- glp-1 (glp-1/Notch intracellular domain)
- let-60 (Ras protein let-60)
- let-756 (Protein let-756)
- sem-5 (Sex muscle abnormal protein 5)
- sma-6 (Serine/threonine-protein kinase receptor sma-6)
